Organism: Homo sapiens
Source: DisGeNET, all sources
Class: Disease or Syndrome

Score 0.3 or more (2):
SMARCA2, NBN

Score 0.1 to 0.3 (3):
ARID1B, RS1, CDKL5

Score below 0.1, mostly text-mined (13):
BANF1, IL5, MRE11, NME1, POLG, SMARCA1, SMARCA4, TERF1, TERT, TRH, ARID1A, RAD50, TBC1D24

Disease: Nicolaides Baraitser syndrome
UMLS: C1303073
